Organism: Danio rerio
Source: Alliance of Genome Resources disease annotations
Evidence codes: IEA electronic annotation

Associated genes (1):
- hfm1 (helicase for meiosis 1): implicated via orthology, IEA based on HFM1 (Hsa)

Disease: primary ovarian insufficiency 9
A primary ovarian insufficiency that has material basis in compound heterozygous mutation in the HFM1 gene on chromosome 1p22.
Identifier: DOID:0080866
Synonyms: HFM1-RELATED CONDITION; POF9; premature ovarian failure 9
Parent terms: is a autosomal recessive disease; is a primary ovarian insufficiency
